Gene set: chorea-acanthocytosis
Species: Homo sapiens
Database: Enrichr library Jensen DISEASES
Set type: genes associated with a disease
Resource: http://diseases.jensenlab.org/

Genes (10):
- ADD2 (adducin 2)
- GNA14 (G protein subunit alpha 14)
- JPH3 (junctophilin 3)
- KCNA6 (potassium voltage-gated channel subfamily A member 6)
- LYN (LYN proto-oncogene, Src family tyrosine kinase)
- TBP (TATA-box binding protein)
- VAMP8 (vesicle associated membrane protein 8)
- VPS13A (vacuolar protein sorting 13 homolog A)
- VPS13C (vacuolar protein sorting 13 homolog C)
- WIPI1 (WD repeat domain, phosphoinositide interacting 1)
